# Ribosomal protein L7Ae/L30e/S12e/Gadd45

Organism: Homo sapiens
Source: Harmonizome dataset InterPro Predicted Protein Domain Annotations
Set type: protein domain
Association: protein-protein domain associations by sequence similarity to domain signatures
Measurement: association by computational motif search

Genes (11):
RPP38, RPL7A, RPS12, NHP2, SNU13, SECISBP2, GADD45A, GADD45G, GADD45B, RPL30, SECISBP2L

Link: https://www.ebi.ac.uk/interpro/entry/IPR004038
